# TCF15 (transcription factor 15)

Organism: Homo sapiens
Source: ChEA3 tissue library, breast
Content: genes co-expressed with the factor in samples of this tissue

Co-expressed genes (300):
CD300LG, MEOX1, HSPB2-C11orf52, CLEC14A, GJA4, PLAC9, HSPA12B, GPIHBP1, CDH5, CFD, HSPB6, SEMA3G, RAMP2, HEPN1, NPR1, TMEM37, PCOLCE2, TEK, HSPB7, ARHGEF15, AQP7P1, CIDEC, KANK3, PCDH12, PALM,
SCN4B, CD36, AQP7, CCDC3, AOC3, BTNL9, RASIP1, ROBO4, ITIH5, DEFB132, ADRA2A, CLDN5, SOX18, C14orf180, GDF10, MRAP, CRHBP, RDH5, AGPAT2, GPD1, PKDCC, ITGA7, CEBPA, TRARG1, CLEC3B,
GIMAP6, GPX3, DIPK2B, ECM2, DPT, CYGB, LPL, DLL4, PTPRB, LEP, PDE2A, PNMA8B, ANGPTL2, TCN2, CA4, EBF1, RP5-1052I5.2, C1QTNF1, EPAS1, PALMD, DGAT2, MGLL, MEOX2, SCN4A, GPR146,
KCNIP2, CD34, LDB2, COX4I2, VWF, LIPE, SYNPO, TIE1, VEGFB, ADGRL4, SORBS1, TNS1, ALDH2, ENG, AC255361.1, SLC7A10, RP1-302G2.5, FBLN2, RBP7, THBS4, ASPNAT, PFKFB1, GYG2, LIMS2, FZD4,
ECSCR, PLIN4, PLVAP, NOTCH4, SLIT3, GIMAP8, SLC29A4, DTX1, AL513122.2, AQP1, CNTFR, EGFL7, SVEP1, PLIN1, PTH1R, EBF2, PNPLA2, ADCY4, GPAM, PPP1R1A, GIMAP1-GIMAP5, LILRB5, RBP4, CYYR1, RETSAT,
PLPP7, ZNF423, SLC19A3, AVPR2, MCAM, CBLN1, ACVRL1, S1PR1, CCDC69, TBX15, TNN, ACVR1C, SH2D3C, EHD2, VEGFD, KDR, MLXIPL, SNTA1, PLPP1, CCL14, FOLR2, GDPD5, ADIPOQ, KIF26A, RNASE1,
BOK, ZCCHC24, SOCS3, GYPC, CYB5R3, GSN, SCARF1, KLF2, ACADS, FES, HSPB2, F8, EMCN, DAAM2, EXOC3L1, PECAM1, DDR2, DEPP1, HSPG2, CNRIP1, CTIF, SCARA5, IRX6, PDZD2, MMRN2,
ARHGEF40, CD93, LGI4, ADGRA2, CRYAB, SERPINF1, CHRDL1, COL15A1, PLAAT5, CD248, CIDEA, TNS2, HIC1, THRSP, SOX7, HRC, ACACB, LMOD1, TBX5, TMEM204, OLFML1, SIK2, APOLD1, NATD1, MFAP4,
NOS3, CLIC5, SHE, ITSN1, PPARG, TNXB, PLXNA4, RERGL, MYO1C, MOCS1, OLFM2, EBF3, RAPGEF3, JCAD, FLT1, KLF4, JAM2, FXYD1, PEAR1, KLHL31, LYVE1, MRGPRF, AFAP1L1, DOC2B, ARAP3,
EGFLAM, IGF2, FMO2, HYAL2, C1QTNF7, C2CD4C, CTD-2135J3.4, EPB41L1, DCHS1, GPR4, GPRC5B, LRP1, ZBTB47, SASH1, C1QTNF5, FAM162B, TPPP3, KANK2, RAB3IL1, TAMALIN, LHFPL6, CPNE2, ARHGAP31, RP11-96C23.11, TIMP4,
PTPRS, HOXD9, ALDH1L1, SELENON, TNFSF12, ADH1B, MRAS, FCGRT, TNMD, SERPING1, PEMT, PODN, ADAMTS5, GIPC3, P2RY14, BCL6B, MTARC1, LRRC32, CAVIN1, LHX6, SCRN2, NRN1, TEF, SKI, FHL1,
COL5A3, RASL12, NUCB1, COL4A2, MYOM1, EPHX1, LTBP4, CAMK1, RP11-404E12.1, SPARCL1, FXYD6, RFTN1, PI16, APLNR, KLF11, ATOH8, TCF4, DOCK6, PLXND1, C1orf115, ATP1A2, FLT4, C2CD4B, LAMA4, NDN
